GO term: lysophosphatidic acid acyltransferase activity
Species: Saccharomyces cerevisiae S288C
Database: Gene Ontology annotations
Description: Catalysis of the transfer of acyl groups from an acyl-CoA to lysophosphatidic acid to form phosphatidic acid.
Identifier: GO:0042171
Synonyms: LPAAT activity
Parent terms: is a lysophospholipid acyltransferase activity
Child terms with annotated genes: 1-acylglycerol-3-phosphate O-acyltransferase activity (6)
Aspect: molecular function
Evidence codes: IBA biological aspect of ancestor; IDA direct assay

Genes annotated directly (7):
- CLD1 (carboxylic ester hydrolase): enables, IBA
- ECM18 (alpha/beta hydrolase family protein): enables, IBA
- ICT1 (lysophosphatidic acid acyltransferase ICT1): enables, IDA PMID:18252723; IBA
- LOA1 (lysophosphatidic acid acyltransferase LOA1): enables, IDA PMID:22090344
- MLG1 (putative acyltransferase): enables, IDA (part of phosphatidic acid biosynthetic process; occurs in mitochondria-associated endoplasmic reticulum membrane contact site) PMID:38297966
- TGL4 (triacylglycerol lipase): enables, IDA PMID:20332534
- TGL5 (triacylglycerol lipase): enables, IDA PMID:20016004

Further genes annotated to more specific terms (2):
- ALE1 (lysophospholipid acyltransferase)
- SLC1 (1-acylglycerol-3-phosphate O-acyltransferase SLC1)
